CHEMBL2323490
Homo sapiens, Probes & Drugs

Targets (4):
- AR (androgen receptor): cellular pActivity 10.0
- PTGS1 (prostaglandin-endoperoxide synthase 1): biochemical pActivity 5.66
- AKR1C3 (aldo-keto reductase family 1 member C3): biochemical pActivity 6.68
- AKR1C2 (aldo-keto reductase family 1 member C2): biochemical pActivity 4.3
